Organism: Homo sapiens
Source: miEAA, NPInter mature

microRNAs (1):
hsa-miR-205-5p

microRNA set: FGFBP1
